Paf1
Mus musculus, miEAA, TransmiR Transcription factors precursor

microRNAs (10):
mmu-mir-101c, mmu-mir-12191, mmu-mir-1894, mmu-mir-1947, mmu-mir-6236, mmu-mir-6418, mmu-mir-6899, mmu-mir-692-3, mmu-mir-7070, mmu-mir-7091
